Organism: Mus musculus
Source: miEAA, GO Annotations mature

microRNAs (1):
- mmu-miR-126a-3p

microRNA set: positive regulation of cell migration (GO:0030335)
